microRNA set: mir-540
Species: Rattus norvegicus
Database: miEAA, miRBase Family precursor

microRNAs (1):
- rno-mir-540
